decreased positive regulation of ATPase activity
Schizosaccharomyces pombe, PomBase single-locus phenotype annotations

A regulation phenotype observed in the vegetative growth phase of the life cycle in which positive regulation of an ATPase activity occurs to a lower extent than normal.

Identifier: FYPO:0007360
Synonyms: decreased positive regulation of ATPase activity during vegetative growth; reduced positive regulation of ATPase activity
Parent terms: is a abnormal regulation of catalytic activity

Genes whose perturbation gives this phenotype (1):
- sfr1 (DNA recombination mediator Sfr1): sfr1-C (partial_amino_acid_deletion, Not assayed or wild type, Enzyme assay data) PMID:32204793; sfr1-7A (amino_acid_mutation, Not assayed or wild type, Enzyme assay data) PMID:32204793
